rDNA heterochromatin
Mus musculus, Gene Ontology annotations

A region of heterochromatin located at the rDNA repeats in a chromosome.

Identifier: GO:0033553
Synonyms: ribosomal DNA heterochromatin
Parent terms: is a heterochromatin
Aspect: cellular component
Evidence codes: IBA biological aspect of ancestor; IDA direct assay; IEA electronic annotation; ISO sequence orthology; ISS sequence or structural similarity

Genes annotated directly (5):
- Baz2a (bromodomain adjacent to zinc finger domain, 2A): is active in, IBA | located in, IDA PMID:12198165; IDA PMID:19578370
- Nop53 (NOP53 ribosome biogenesis factor): colocalizes with, ISS; IEA; ISO
- Rrp8 (ribosomal RNA processing 8): located in, ISS; IEA; ISO
- Sirt1 (sirtuin 1): is active in, IBA | located in, IEA; ISO
- Suv39h1 (suppressor of variegation 3-9 1): located in, IEA; ISO
